# growth hormone secreting pituitary adenoma

Organism: Homo sapiens
Source: Alliance of Genome Resources disease annotations
Evidence codes: IEA electronic annotation; IEP expression pattern

A pituitary tumor that secretes GROWTH HORMONE. In humans, excess HUMAN GROWTH HORMONE leads to ACROMEGALY.

Associated genes (4):
- MEN1 (menin 1): implicated via orthology, IEA based on Men1 (Mmu)
- CDKN1A (cyclin dependent kinase inhibitor 1A): marker, IEP PMID:18981426
- PTGS2 (prostaglandin-endoperoxide synthase 2): marker, IEP PMID:22580984
- HPGD (15-hydroxyprostaglandin dehydrogenase): marker, IEP PMID:22580984

Further genes annotated to more specific terms (1):
- GPR101 (G protein-coupled receptor 101)

Identifier: DOID:6255
Synonyms: acromegaly due to pituitary adenoma; ACROMEGALY DUE TO PITUITARY ADENOMA 1; familial somatotrophinoma; FIS; GH Secreting Pituitary Adenoma; GH-Secreting Pituitary Adenomas
Parent terms: is a functioning pituitary adenoma
Child terms with annotated genes: growth hormone secreting pituitary adenoma 2 (1)
